Disease: Leber congenital amaurosis 7
Species: Danio rerio
Database: Alliance of Genome Resources disease annotations
Description: A Leber congenital amaurosis that has material basis in mutation in the CRX gene on chromosome 19q13.
Identifier: DOID:0110333
Synonyms: LCA7
Parent terms: is a monogenic disease; is a Leber congenital amaurosis
Evidence codes: IEA electronic annotation

Associated genes (2):
- crx (cone-rod homeobox): implicated via orthology, IEA based on CRX (Hsa), Crx (Mmu)
- otx5 (orthodenticle homolog 5): implicated via orthology, IEA based on CRX (Hsa), Crx (Mmu)
